ZNF577 (zinc finger protein 577)
Homo sapiens, ChEA3 tissue library, all tissues

Content: genes co-expressed with the factor in samples of this tissue

Co-expressed genes (300):
AC074141.1, RAB3IP, FAM149B1, EBAG9P1, PROCA1, ZNF221, SAA3P, GLIPR1L1, RP11-462D18.2, ZSCAN30, ZNF605, ZNF226, PEBP1P1, TRGV9, CEP95, RP1-76C18.1, L3MBTL3, MLLT10, IKZF4, ZNF649, RP11-113K21.1, RP11-646I6.3, TAMM41, POLR1HASP, TMEM78,
USP8P1, RO60, RP11-619A10.1, TRIM45, RP11-101E5.7, ZNF286B, SOBP, ASB3, ZNF462, CAMK2D, AC126544.4, AL365202.1, RP13-93L13.1, RP11-124L9.2, CTD-2666L21.1, SIM2, H2BC16P, MMP28, TRPM8, HMGB3P4, ALG11, HSBP1L1, MORF4L1P1, KLF12, RABL3,
WEE1, POTEC, ZNF674, MICD, MRPL42, RETREG1, ZNF286A, ZNF814, RP11-632C17__A.1, PAAF1, MEIOC, ABITRAM, TRDMT1, POU5F1B, CDC73, CSPG4P12, TET1, ZNF542P, TDRD1, RP11-578F21.1, ARMH4, STARD9, ZNF253, TIGD1, MBD5,
RP11-157L3.11, PCDHGA8, RP11-950K24.2, RP1-34B20.4, LINC02210, ZIM2, SOX5, RP11-681L4.2, ZNF37A, TM6SF2, GLB1L3, RP11-304F15.5, PATE4, PIK3C3, DYNAP, ZNF382, ZNF549, POTEI, IZUMO2, ANKRD10, SETBP1, TP53BP1, MRPS31P5, TRO, ZNF730,
LDHAL6CP, JAKMIP2, WSB1, CRBN, TPM3P4, RNF38, RBBP6, ZNF677, RANBP17, RP11-434I12.5, OLA1P3, HTN1, FOXL2NB, ZNF793, ZNF586, ZNF630, OR11K1P, SPATA31C1, BTRC, ENAH, SOX11, CFAP69, EFCAB6, EFCAB5, ZNF880,
EPB41L4A, ARRDC3, ZNF224, DNAJB7, LRRC37A3, NUDT9, SPATA6L, RP11-482L11.1, SARNP, ZNF713, GSG1, CNOT4, GTF2IP7, SH2D6, AC073657.1, LRRC37A11P, RP11-526A4.1, PDE6A, AC090154.1, MYCBPAP, FGF13, SOX4, PTBP2, CATSPERB, INTU,
GLIPR1L2, AR, KIAA1217, RP11-397G17.1, CLCN6, GRAMD4P3, ZNF233, ASPA, ZNF124, PKNOX1, MCM6, RC3H1, KLK2, ZNF624, TCF23, ARHGEF38, AC007326.1, ZNF486, EPC1, UBE2Q2P2, VPS13B, RP11-1264N5.1, ZNF597, USHBP1, PPIP5K2,
AMD1P4, DYNLT2, FGD4, RPAP2, CCDC90B, AP002962.1, GINS4, UBN2, SCAI, SFXN2, ZNF471, TCF4, CCDC169, USP6, ARL17B, LINC02898, RASEF, ZNF790, AMN1, CCDC148, TTC6, ARHGAP28, MROH2B, EPPIN, CCNYL2,
TEX9, RBM5, ZNF300, ST8SIA1, CFAP92, C12orf60, OR10AE1P, ODF2L, KIAA2012, ZNF714, OR11N1P, AC074141.3, TMEM182, DPY19L1P1, TMCC1, TULP4, HNRNPA1P72, C12orf76, ZNF564, ZDHHC15, FAM131C, AADAT, GGNBP1, ZC3H10, FSIP2,
AC008072.1, ZNF626, FRK, ALG10B, LRRC49, AP006285.1, AP006285.2, RP11-536C10.3, INSL6, POTEH, ZNF250, RP11-80H18.3, IP6K2, ZNF37BP, MIR1915HG, CTD-2554C21.2, RP11-318A15.7, TTC34, CHD9, GALNTL5, KIAA1328, RSRC1, FAM228B, RIC3, ZNF826P,
RBL1, ANKRD36B, RNF5, TBCK, CCDC171, ZNF551, TMEM213, QRICH2, IPO9, LHFPL5, AC004980.9, SLC14A2, MAGED2, ZNF737, ZNF235, CHRM5, KCNV1, SLC19A4P, SMIM8, ADAM29, SPAG16, ZNF91, RP5-1063M23.3, CEP83, FGD5P1,
NSUN4, RP11-17M15.2, ZNF350, EFCAB13, RP11-14I17.1, ZNF738, KRT18P57, NXNL2, TEX35, ZNF891, MARCHF6, HINFP, MTF2, ZNF85, AL023806.1, RP5-1000K24.2, RP11-266L9.3, PCBP2P1, EFHC1, EIF4E, SPZ1, TAF7, FAM204A, MTIF3, RNF180
